Organism: Caenorhabditis elegans
Source: WormEnrichr library Phenotype GeneRIF Predicted zscore
Set type: genes predicted for the term from their co-expression with genes already linked to it

Genes (199):
acc-4, acr-12, acr-2, acy-2, anoh-1, apt-9, arcp-1, arrd-6, avr-14, B0222.1, B0563.6, C06E7.2, C13G3.1, C29H12.6, C33A12.4, C34B4.3, cah-2, cah-6, cdkl-1, cha-1, ckr-1, clec-178, clec-194, clh-2, dat-1,
degt-1, dop-2, dop-5, E04F6.10, egl-36, exp-2, F02C12.2, F09E10.7, F09G8.5, F10E7.9, F13E6.2, F28E10.1, F31F7.2, F32B4.5, F37A4.6, F44G4.7, F46B6.2, F52A8.3, F57C7.4, F59F3.6, flp-1, flp-27, flp-9, frm-8, gar-2,
gbb-2, gcy-18, gcy-23, gcy-8, glb-4, glc-3, glr-5, gnrr-5, gpr-158, grl-1, grl-8, H01G02.3, hecw-1, ift-139, ilys-4, inpp-1, ins-22, ins-3, ins-30, jip-1, K02F2.5, K04D7.6, K12B6.4, kcnl-1, kcnl-3,
kcnl-4, kvs-2, lgc-38, lgc-4, lgc-58, lim-4, lron-14, lron-4, lron-5, lron-6, madd-4, mcp-1, mec-10, mec-17, mec-18, mec-2, mec-3, mec-7, mec-9, mfsd-6, mtd-1, nca-2, nhr-158, nhr-258, nlp-21,
nlp-50, nlp-57, nlp-66, nlp-99, nmr-1, nphp-2, npr-16, npr-18, npr-2, npr-29, nrx-1, nssp-24, nssp-30, nssp-38, nssp-40, nssp-56, nssp-58, nssp-6, ntc-1, oig-5, osm-10, osm-3, pdf-1, pgal-1, pghm-1,
pll-1, qui-1, R02D5.6, R02E12.4, R08A2.5, R13H7.2, rab-3, rbf-1, rga-6, rgs-3, rgs-6, sad-1, scd-2, ser-2, ser-7, shk-1, snet-1, snn-1, snt-1, snt-4, snt-7, sre-23, srsy-2, srw-10, ssr-2,
sto-2, sue-1, syd-1, T04A8.18, T06G6.3, T10G3.8, T27A10.2, T28D6.5, tag-180, tbc-18, tbc-8, tig-2, tmem-132, tpan-1, tsp-7, twk-17, twk-30, twk-43, twk-47, tyra-2, tyra-3, ubc-17, unc-17, unc-25, unc-38,
unc-4, unc-41, unc-46, unc-47, unc-77, unc-79, unc-8, unc-80, W02C12.2, W05H12.1, wdr-54, xbx-9, Y106G6G.2, Y119C1B.3, Y53G8AL.1, Y67A10A.7, Y6B3B.7, Y73F8A.5, ZC132.11, ZC581.9, ZK1067.4, ZK54.3, ZK856.14, znf-474

Set: oocyte physiology variant
